# MP_ABNORMAL_GLAND_DEVELOPMENT

Organism: Mus musculus
Source: MSigDB 2026.2.Mm, Mammalian Phenotype Ontology

any anomaly in the process whose specific outcome is the progression of a gland over time, from its formation to the mature structure

Members (230):
Actn4, Adamts3, Aebp1, Afap1, Agap2, Ahr, Aldh1b1, Ank1, Anpep, Apc, Areg, Arhgap5, Atp11a, B4galt1, Bcl2l11, Bhlha15, Bmf, Bmp4, Bmpr1b, Brca1, Brca2, Bsx, Cacna1d, Capza2, Cav1,
Cbl, Cbx4, Ccnd1, Ccne1, Cd44, Cdh3, Cdkn1c, Cebpb, Cebpd, Cfap53, Chd7, Chtop, Chuk, Cir1, Cited1, Cmip, Col4a2, Coro1c, Crebrf, Crkl, Csf1, Csf1r, Cuzd1, Cyp7b1, Ddr1,
Dgat1, Dll1, Dmxl2, Ece1, Edar, Elf5, Erbb3, Esr1, Esr2, Etv4, Eya1, Fgf10, Fgfr2, Fkbp4, Foxa1, Foxc1, Foxe1, Foxn1, Frmd3, Fuz, Gal, Gcgr, Gcm2, Gdf11, Gdf7,
Gja1, Gli3, Gprc6a, Gsn, Gt(ROSA)26Sor, H13, Hes1, Hesx1, Hhex, Hhip, Hoxa10, Hoxa13, Hoxa3, Hoxa5, Hoxc6, Hprt1, Hpse, Hr, Hras, Id2, Igfbp7, Ikzf1, Il13, Il13ra1, Il4,
Il6, Il6st, Ildr2, Insm1, Isl1, Itga2, Kat6a, Kdm5b, Kiss1r, Kpna1, Lactb2, Lats1, Lbh, Lef1, Lep, Lhx3, Lhx4, Lif, Lrp4, Mafb, Manf, Map3k14, Med1, Mfge8, Mir193b,
Mir31, Mnx1, Morc2a, Mrap, Mrtfa, Msx2, Mtdh, Mybl1, Nbea, Ncoa1, Ncoa3, Neat1, Neo1, Net1, Neurl1a, Nkx2-1, Nkx2-2, Nkx3-1, Nkx3-2, Nme1, Nog, Nos2, Npat, Npy4r, Nrg1,
Nrg3, Ntn1, Oas2, Olfm1, Onecut1, Oxt, Pax3, Pax6, Pax8, Pax9, Pcsk2, Pdx1, Pgap1, Pgr, Phb1, Pin1, Pitx2, Plg, Prl, Prlr, Prop1, Ptf1a, Ptpn6, Ptprf, Pxmp2,
Rala, Rc3h1, Ripply3, Rln1, Rpgrip1l, Rpl22, Rxfp1, Safb, Sec23b, Sel1l, Sfrp1, Sirt1, Six1, Skil, Slc20a2, Slc25a20, Slc30a2, Slc30a4, Snrnp40, Socs5, Sox2, Sox3, Spen, Sprn, Stard13,
Stat5a, Stat5b, Stat6, Syt13, Tbx1, Tbx3, Tcof1, Timp1, Timp3, Tle3, Tle5, Tnfaip3, Tnfrsf11a, Tnfsf11, Tpo, Traf6, Trappc9, Trh, Trp53, Trp63, Ttc9, Twsg1, Ube3a, Wdr11, Wt1,
Xdh, Xiap, Zeb1, Zfp157, Zfp800

Exact source: MP:0020973
